# renal vesicle formation (GO:0072033)

Organism: Rattus norvegicus
Source: miEAA, GO Annotations indirect mature

microRNAs (1):
rno-miR-200a-3p
